Organism: Homo sapiens
Source: ChEA3 tissue library, adipose
Content: genes co-expressed with the factor in samples of this tissue

Co-expressed genes (300):
ADRA2A CALB2 ZNF541 BTBD6 RBP4 MARCHF2 RARRES2 QDPR GATA3 TLE2 ACBD4 PPP1R1A RMDN3 ZNF385A PNMA8B VEGFB ATP6V0E2 RHOXF1 COMMD7 OCEL1 MMP28 CPNE2 AK2 COX7A1 HOXC12
CCDC107 CYSTM1 FAM241B SELENOW MYEOV DGAT1 INPP5K CTA-242H14.1 SNN GPX1 MMP24OS PYROXD2 MT-CO2 TMIE SLC2A8 FBXW4 AGPAT2 GPX4 CRYAB SYNGR2 ALDOC ACOT4 ACAT1 HINT2 ATP5PF
AIFM2 SSU72 MGLL NXNL1 USF2 TNFSF12 FLOT1 HOXA10 UNC119 EPHX1 DECR2 AVP FAH PLPP1 GTF3A CHCHD10 ITPK1 GSTK1 DDAH2 NDN POLR2E SLC2A4RG TUSC2 LGALS3 PYGL
TESK1 PLAAT3 TSPAN15 STK40 COPRS SOD1 NDUFA8 POLR2J SSC4D PGCKA1 CDKN1C CMTM8 TLE5 TCF15 CISD3 YBX2 TMEM205 BOK COX4I2 CLEC2L PALM BCL7B ECH1 SNAPIN RAB6B
ECRG4 DMTN SYCE1L ADIRF SDR39U1 CLEC14A MOB2 GLYAT S100B MGST2 SMDT1 CEBPA ICAM2 APLNR DHRS12 MYOC SLC29A1 SBDS HMCES UCK1 POMC ALAD NMB SURF1 MAF1
LAMB3 ARHGEF40 IDH3A NATD1 PVALEF TMEM109 EPB41L1 RAMP2 URAD COX4I1 FAM120AOS CNPPD1 REPIN1 RNF167 PPA1 PIGZ DYNLRB1 CAPNS1 RAMP3 ASPNAT ATP5MG NAPA ZBTB7B AF186192.5 CSN1S1
RNPEPL1 SLC35C1 TMEM221 FAM178B POU2AF3 MSRB2 ALDH5A1 EIF4EBP3 IFNGR2 HIBADH SVBP SEL1L2 SLC25A28 DEFB103A TYSND1 TOMM6 ORMDL3 MTHFS CHMP2A PNMA6A DEFB103B MAOB TFE3 FATE1 ZBED10P
METTL5 AVPR2 MAPRE3 MT-ATP6 POLR3GL SNCG RGCC MAP2K1 C16orf86 MT-CO3 CST3 PNPLA4 FAM167B ECHS1 GPRC5C ABHD14B CYB5R3 HSPB7 CDK2AP2 NIPSNAP2 APBB1IP BANF1 PMVK ARL8A RNF130
B3GALT4 ZNF358 SNX3 MT-ND3 GJA4 RP11-54D18.2 TMEM254 ZBED11 RBPMS2 FN3KRP NME4 NDUFB7 NMNAT3 MAPK3 C1QTNF4 STRADB MCAM HSPA12A SOD3 ECHDC3 MRPL24 BLCAP ANXA11 HSPB8 COX6C
S100A1 AKIRIN2 FAM156B ACAA1 TJP2 COQ8A RDH5 RAB9A NDUFS6 POLR2L BCAP31 CIMAP1D NDUFC1 KLHDC7A AKR1C2 ZFYVE21 LSM3 CHADL ABCG8 RNF208 PEPD CTD-2290P7.1 CCDC12 CD40 SUCLG1
FAM89A TMEM11 OXCT1 CRELD1 CLEC3B TRIR TMEM143 GNA14 TRMT112 TMEM37 SLC35A4 TMEM14B CIB2 NDUFB4 NHERF2 LYRM9 RRAGC SLC25A10 COX5A CITED4 MARK2P9 HOXC9 DCAF12L2 MMP15 CKB
TIMM10 IRX6 PJA1 MEOX1 FBXO6 DYNLL1 TUBG2 HEPN1 GIMAP1-GIMAP5 GYPC INTS15 PYGM MKKS RFTN1 GNPTG RRAS S100A10 C1orf115 NDUFB10 LEP VPS4A BLOC1S1 NELFE OLFM2 P2RX6P

Transcription factor: KLF14 (KLF transcription factor 14)
